Organism: Drosophila melanogaster
Source: Gene Ontology annotations
Aspect: biological process
Evidence codes: IEA electronic annotation

Genes annotated directly (2):
- Dpm1 (Dolichyl-phosphate mannosyltransferase subunit 1): involved in, IEA
- PIG-O (Phosphatidylinositol glycan anchor biosynthesis class O): involved in, IEA

Further genes annotated to more specific terms (50):
PIG-Wa brn PIG-V beta4GalNAcTB PIG-A Dpm3 PIG-K CG5731 PIG-Wb PIG-P CG13978 CG33090 PIG-X PIG-S GlcAT-S PIG-F Gba1a GlcAT-P GABPI alpha4GT2 PIG-M C1GalTA CG7997 Dpm2 PIG-C
PIG-G egh Mppe GlcT alpha4GT1 PIG-Q CG4907 PIG-N CG7990 CG5167 PIG-L PGAP3 PGAP5 beta4GalNAcTA PGAP2 PIG-B Arv1 CG6790 Gba1b CG2604 PIG-H PIG-U PIG-Z CG5342 CG15880

GO term: glycolipid metabolic process
The chemical reactions and pathways involving glycolipids, a class of 1,2-di-O-acylglycerols joined at oxygen 3 by a glycosidic linkage to a carbohydrate part (usually a mono-, di- or tri-saccharide). Some substances classified as bacterial glycolipids have the sugar group acylated by one or more fatty acids and the glycerol group may be absent.
Identifier: GO:0006664
Synonyms: glycolipid metabolism
Parent terms: is a liposaccharide metabolic process
Child terms with annotated genes: GPI anchor metabolic process (31); glycosphingolipid metabolic process (14); glycolipid biosynthetic process (47); glycolipid catabolic process (5)
